phosphatidylinositol dephosphorylation
Xenopus tropicalis, Gene Ontology annotations

The process of removing one or more phosphate groups from a phosphatidylinositol.

Identifier: GO:0046856
Synonyms: phosphoinositide dephosphorylation
Parent terms: is a phosphatidylinositol metabolic process; is a phospholipid dephosphorylation
Aspect: biological process
Evidence codes: IBA biological aspect of ancestor; IEA electronic annotation; ISS sequence or structural similarity

Genes annotated directly (1):
- pip4p2 (phosphatidylinositol-4,5-bisphosphate 4-phosphatase 2): acts upstream of or within, IEA; ISS | involved in, IBA

Genes annotated directly: acts upstream of or within, IEA (11):
- synj2 (synaptojanin 2)
- synj1 (synaptojanin 1)
- inpp5b (inositol polyphosphate-5-phosphatase B)
- inpp5a.2 (inositol polyphosphate-5-phosphatase, 40kDa, gene 2)
- inppl1a (inositol polyphosphate phosphatase-like 1a)
- inpp5j (inositol polyphosphate-5-phosphatase J)
- inpp5k (inositol polyphosphate-5-phosphatase K)
- inpp5a (inositol polyphosphate-5-phosphatase A)
- inppl1b (inositol polyphosphate phosphatase-like 1B)
- ocrl (oculocerebrorenal syndrome of Lowe)
- inpp5d (inositol polyphosphate-5-phosphatase D)

Genes annotated directly: acts upstream of or within, IEA | involved in, IBA (13):
fig4, inpp5e, mtmr3, LOC101731958, pip4p1, LOC101735025, mtmr1, pten, LOC116409534, LOC101734627, mtmr7, mtmr4, LOC101734556

Genes annotated directly: involved in, IBA (9):
inpp5f LOC100216114 mtm1 mtmr2 mtmr6 mtmr9 sacm1l sec16a XB5960519
